Disease: Autosomal dominant focal dystonia, DYT25 type
Species: Homo sapiens
Database: Orphanet rare diseases and associated genes
Description: A form of focal dystonia characterized by cervical, laryngeal and hand-forearm dystonia.
Identifier: ORPHA:329466
Parent terms: is a Focal, segmental or multifocal dystonia

Associated genes (1):
- GNAL (G protein subunit alpha L): disease-causing germline mutation(s), PMID:23222958
